Organism: Mus musculus
Source: MSigDB 2026.2.Mm, Mammalian Phenotype Ontology

Members (105):
- Acan (aggrecan)
- Adam8 (a disintegrin and metallopeptidase domain 8)
- Adamts5 (ADAM metallopeptidase with thrombospondin type 1 motif 5)
- Aif1 (allograft inflammatory factor 1)
- Alox5ap (arachidonate 5-lipoxygenase activating protein)
- Ank (progressive ankylosis)
- Ash1l (ASH1 like histone lysine methyltransferase)
- Bmx (BMX non-receptor tyrosine kinase)
- C1qtnf3 (C1q and tumor necrosis factor related protein 3)
- C1qtnf6 (C1q and tumor necrosis factor related protein 6)
- C3 (complement component 3)
- Cd1d1 (CD1d1 antigen)
- Cd200 (CD200 molecule)
- Cd274 (CD274 antigen)
- Cd276 (CD276 antigen)
- Cd44 (CD44 antigen)
- Cd59a (CD59a antigen)
- Cd69 (CD69 antigen)
- Cdkn1a (cyclin dependent kinase inhibitor 1A)
- Cfb (complement factor B)
- Cfp (complement factor properdin)
- Chsy1 (chondroitin sulfate synthase 1)
- Clec4a2 (C-type lectin domain family 4, member a2)
- Clec5a (C-type lectin domain family 5, member a)
- Col1a1 (collagen, type I, alpha 1)
- Ctss (cathepsin S)
- Cxcr2 (C-X-C motif chemokine receptor 2)
- Cytl1 (cytokine-like 1)
- Dgkz (diacylglycerol kinase zeta)
- Dusp1 (dual specificity phosphatase 1)
- Dusp2 (dual specificity phosphatase 2)
- Edil3 (EGF-like repeats and discoidin I-like domains 3)
- F2 (coagulation factor II)
- F2rl1 (F2R like trypsin receptor 1)
- Fcgr1 (Fc receptor, IgG, high affinity I)
- Fcgr2b (Fc receptor, IgG, low affinity IIb)
- Fcgr3 (Fc receptor, IgG, low affinity III)
- Fcgr4 (Fc receptor, IgG, low affinity IV)
- Ffar2 (free fatty acid receptor 2)
- Fgr (FGR proto-oncogene, Src family tyrosine kinase)
- Fpr2 (formyl peptide receptor 2)
- Gpsm3 (G-protein signalling modulator 3 (AGS3-like, C. elegans))
- Ifngr1 (interferon gamma receptor 1)
- Ighm (immunoglobulin heavy constant mu)
- Il1r1 (interleukin 1 receptor, type I)
- Il1r2 (interleukin 1 receptor, type II)
- Il1rn (interleukin 1 receptor antagonist)
- Il27ra (interleukin 27 receptor, alpha)
- Il6 (interleukin 6)
- Il6st (interleukin 6 signal transducer)
- Irf1 (interferon regulatory factor 1)
- Kit (Kit proto-oncogene receptor tyrosine kinase)
- Ksr1 (kinase suppressor of ras 1)
- Lgals9 (lectin, galactose binding, soluble 9)
- Lrp3 (low density lipoprotein receptor-related protein 3)
- Lta (lymphotoxin A)
- Ltb4r1 (leukotriene B4 receptor 1)
- Ltb4r2 (leukotriene B4 receptor 2)
- Mefv (Mediterranean fever)
- Mir140 (microRNA 140)
- Mmd (monocyte to macrophage differentiation-associated)
- Mmp14 (matrix metallopeptidase 14 (membrane-inserted))
- Mmp2 (matrix metallopeptidase 2)
- Mmp3 (matrix metallopeptidase 3)
- Mmp9 (matrix metallopeptidase 9)
- Myd88 (myeloid differentiation primary response gene 88)
- Ndst2 (N-deacetylase/N-sulfotransferase (heparan glucosaminyl) 2)
- Nfkbib (nuclear factor of kappa light polypeptide gene enhancer in B cells inhibitor, beta)
- Nod2 (nucleotide-binding oligomerization domain containing 2)
- Nudt7 (nudix hydrolase 7)
- Panx3 (pannexin 3)
- Papss2 (3'-phosphoadenosine 5'-phosphosulfate synthase 2)
- Pdcd1 (programmed cell death 1)
- Pecam1 (platelet/endothelial cell adhesion molecule 1)
- Pglyrp1 (peptidoglycan recognition protein 1)
- Pglyrp2 (peptidoglycan recognition protein 2)
- Pik3cd (phosphatidylinositol-4,5-bisphosphate 3-kinase catalytic subunit delta)
- Pik3cg (phosphatidylinositol-4,5-bisphosphate 3-kinase catalytic subunit gamma)
- Pla1a (phospholipase A1 member A)
- Plat (plasminogen activator, tissue)
- Plau (plasminogen activator, urokinase)
- Plcg2 (phospholipase C, gamma 2)
- Pparg (peroxisome proliferator activated receptor gamma)
- Ptger4 (prostaglandin E receptor 4 (subtype EP4))
- Ptgs1 (prostaglandin-endoperoxide synthase 1)
- Ptgs2 (prostaglandin-endoperoxide synthase 2)
- Ptpn6 (protein tyrosine phosphatase, non-receptor type 6)
- Rasgrp4 (RAS guanyl releasing protein 4)
- Selp (selectin, platelet)
- Socs3 (suppressor of cytokine signaling 3)
- Sod3 (superoxide dismutase 3, extracellular)
- Syvn1 (synovial apoptosis inhibitor 1, synoviolin)
- Tarm1 (T cell-interacting, activating receptor on myeloid cells 1)
- Tia1 (cytotoxic granule-associated RNA binding protein 1)
- Tlr4 (toll-like receptor 4)
- Tmem178 (transmembrane protein 178)
- Tnf (tumor necrosis factor)
- Tnfsf10 (tumor necrosis factor (ligand) superfamily, member 10)
- Tnfsf13 (tumor necrosis factor (ligand) superfamily, member 13)
- Tnfsf15 (tumor necrosis factor (ligand) superfamily, member 15)
- Tpsb2 (tryptase beta 2)
- Tyk2 (tyrosine kinase 2)
- Tyrobp (TYRO protein tyrosine kinase binding protein)
- Zap70 (zeta-chain (TCR) associated protein kinase)
- Zfp36 (zinc finger protein 36)

Gene list: MP_AUTOIMMUNE_ARTHRITIS
autoimmune joint inflammation, marked by changes in the synovial membranes and thickening of articular structures, widespread degeneration of the collagen fibers in connective tissues, and by atrophy and rarefaction of bony structures
Exact source: MP:0002993
